# BKI-1369

Organism: Homo sapiens
Source: Probes & Drugs

Targets (5):
- PRKD2 (protein kinase D2): cellular pActivity 7.32
- KCNH2 (potassium voltage-gated channel subfamily H member 2): biochemical pActivity 5.0
- PRKD3 (protein kinase D3): cellular pActivity 7.37
- CDPK1: biochemical pActivity 8.21
- PRKD1 (protein kinase D1): cellular pActivity 6.74
